Organism: Homo sapiens
Source: Harmonizome dataset InterPro Predicted Protein Domain Annotations
Set type: protein domain
Association: protein-protein domain associations by sequence similarity to domain signatures
Measurement: association by computational motif search

Genes (12):
- HBZ (hemoglobin subunit zeta)
- HBB (hemoglobin subunit beta)
- HBG2 (hemoglobin subunit gamma 2)
- HBD (hemoglobin subunit delta)
- HBE1 (hemoglobin subunit epsilon 1)
- HBA1 (hemoglobin subunit alpha 1)
- HBQ1 (hemoglobin subunit theta 1)
- HBG1 (hemoglobin subunit gamma 1)
- CYGB (cytoglobin)
- MB (myoglobin)
- HBM (hemoglobin subunit mu)
- NGB (neuroglobin)

Set: Globin
Link: https://www.ebi.ac.uk/interpro/entry/IPR000971
